Burn wound healing
Rattus norvegicus, Wikipathways, Enrichment Map gene sets

Identifier: WP5057

Genes (25):
Ccn2 Syk Adora2b Il1rl1 Arfgap1 Casp3 Chp1 Acta1 Syp Igf1 Col4a1 Pdgfa Col1a1 Glb1 Ptgis Epo Jun Ankrd1 Tp53 Il1b Dll4 Mmp9 Il10 Cdc25b Gpr176
